Organism: Danio rerio
Source: Gene Ontology annotations
Aspect: biological process
Evidence codes: IBA biological aspect of ancestor; IEA electronic annotation

Genes annotated directly (2):
- spry4 (sprouty homolog 4 (Drosophila)): involved in, IBA
- stambpa (STAM binding protein a): involved in, IBA

Genes annotated directly: involved in, IEA (4):
rasa2 rasa3 rasa4 rasal1a

GO term: negative regulation of Ras protein signal transduction
Any process that stops, prevents, or reduces the frequency, rate or extent of Ras protein signal transduction.
Identifier: GO:0046580
Synonyms: down regulation of Ras protein signal transduction; down-regulation of Ras protein signal transduction; downregulation of Ras protein signal transduction
Parent terms: is a regulation of Ras protein signal transduction; is a negative regulation of small GTPase mediated signal transduction
Regulates: negatively regulates Ras protein signal transduction
